Organism: Homo sapiens
Source: ChEA3 tissue library, hematopoietic
Content: genes co-expressed with the factor in samples of this tissue

Co-expressed genes (300):
KHSRP, TRIM28, LMNB1, EIF4G1, LMNB2, SMARCA4, RAVER1, CLUH, SSRP1, ATAD3A, ILF3, NUCLEOLIN, PTBP1, HNRNPM, MAZ, TUBB, KIFC1, PRPF19, TYMS, EIF5A, MCM2, TTLL12, FUS, MKI67, PSMD3,
YBX1, FASN, MCM4, CHERP, HNRNPUL2-BSCL2, U2AF2, RECQL4, PRKCSH, PRKDC, HMGA1, POLR2A, SCRIB, HNRNPUL1, PRRC2A, CARM1, HNRNPA2B1, HCFC1, MTA2, RCC2, LRRC59, WDR5, CALM3, CALR, YWHAG, HNRNPAB,
PPP6R1, MTA1, IDH2, ZBTB12, STIP1, TOMM40, SRSF1, LIG1, DDX54, FKBP4, H2AX, DNM2, ELAVL1, FADS2, SRRT, TUBA1B, SAFB, SREBF2, ATXN2L, ATP2A2, SERBP1, NUCKS1, SF3A1, NACC1, DAZAP1,
FBXL19, CDCA5, TRAF7, PCNA, ZNF768, PRR12, C1QBP, LRP5, USP5, CHAF1A, BOP1, SCAF1, KPNB1, SLC7A1, ACTN4, HSPA8, RRS1, NELFB, DHFR, CEP131, CCAR2, ACTG1, EIF3C, GATAD2A, LARP1,
TAF15, DCAF15, RPS17, UBTF, VARS1, SRCAP, ANP32B, NUP210, ATP1A1, POM121, DHCR24, TELO2, DUT, AP3D1, NCAPD2, HNRNPUL2, HDGF, PFKL, UPF1, TUBB4B, HNRNPK, SMARCB1, MLLT1, TACC3, CNOT3,
MCM6, PRPF8, HNRNPL, GLYR1, PLK1, CCNA2, SENP3, HASPIN, SF3A2, GANAB, MYBL2, KHDRBS1, SMC1A, LHB, HIRA, SCD, MRPL12, EIF3B, NUTM2D, IPO7, ISOC2, HNRNPA3, RBM42, ASF1B, ANKRD63,
DDB1, RANGAP1, NEURL4, AK2, RACGAP1, RPS2, SND1, FBL, TOP2A, RBMY2QP, EIF4A1, PTGES3, RP13-1032I1.10, CANX, NOP9, PPAN, LONP1, EIF4H, PCYT2, PKMYT1, NOP14, RABL6, IPO4, SLC19A1, CCDC106,
CDT1, ANP32A, VCP, NUTM2A, ARHGDIA, MYC, RTEL1, TPX2, HNRNPD, RAC3, SART1, SREBF1, CDC37, SPINDOC, LSS, EEF2, RAI1, ZNF488, CYC1, PFN1, HNRNPF, CLPTM1, PHRF1, HYOU1, TMEM109,
UBE2M, ZNF598, PA2G4, ACLY, SNRPA, PPM1G, CHTF8, KIF2C, ACTR2, GNB1, INTS1, PRMT1, CDC20, INCENP, PKM, SAPCD2, MAST2, PDIA3, FEN1, FOXM1, PTGER1, RPP25, IKBKGP1, BLTP2, CHTF18,
ESYT1, CDK4, ERF, TMPO, HSPA9, SNRPB, SAE1, PSME3, DHX37, RCC1, ICMT, FADS1, DEK, IRAK1, RPL6, NDOR1, NOMO1, SYMPK, MRM1, MCM3, BAG6, GARS1, NOC2L, SDF4, NPM3,
CDK2, KMT2D, SLC29A1, SLC39A7, DOT1L, SLC25A10, CHD4, ALYREF, PES1, CFL1, NSD2, HNRNPC, HK1, SLCO4A1, NONO, MYBBP1A, CPSF1, RANBP1, PKN1, HUWE1, CENPB, ARHGEF2, SEC61A1, OGDH, ZNF653,
ZNF777, EIF3A, WBP1LP2, PRELID1, TNPO2, MTOR, TLN1, MYH9, GTF2H4, LRFN4, UBA1, HSPBP1, DHCR7, RAD23B, FAM43B, ARHGAP11A, GCN1, MTHFD1L, UNC13D, LSM4, ASPNAT, POLDIP2, SRRM2, SLC52A2, LRRC45

Transcription factor: DNMT1 (DNA methyltransferase 1)
